Gene list: HMGB1-interacted proteins pathway analysis
Species: Homo sapiens
Database: Enrichr library Enrichr Users Contributed Lists 2020
Set type: gene lists contributed by users
Resource: https://maayanlab.cloud/Enrichr

Genes (57):
ZRANB2 METAP2 MAPK1 MON2 SMURF2 DYNC1LI2 WBP11 DYNLL1 SETSIP ASCC1 FPGT SEC22B PAFAH1B1 TAX1BP1 DHX32 RPN1 PDCD6IP SRRM1 EIF1AY SNRNP40 TNRC18 VDAC2 MYADM HMGN2 PRP4K
SEC14L1 PFN1 DNM1 HMGB1 PFDN2 GRK4 SET PPM1G RPL11 DDX5 DUT BYSL KRR1 EZR RBMS1 DNAJC9 EIF3D XRCC5 ARHGDIA SERPINB6 CPSF6 EIF3G BAZ1A HPRT1 EIF1AX
ARPC3 MORF4L2 VCP RPA3 MSN POLDIP3 PSMB5
